GO term: laminin binding
Species: Candida albicans SC5314
Database: Gene Ontology annotations
Description: Binding to a laminin, a major glycoprotein constituent of the basement membrane of cells.
Identifier: GO:0043236
Parent terms: is a protein binding; is a extracellular matrix binding
Aspect: molecular function
Evidence codes: IDA direct assay; IMP mutant phenotype

Genes annotated directly (2):
- ALS1 (adhesin factor ALS1): enables, IDA PMID:21585565
- TDH3 (glyceraldehyde-3-phosphate dehydrogenase (phosphorylating)): enables, IDA PMID:10481087; IDA PMID:9573088; IMP PMID:9573088
